# porphyria cutanea tarda

Organism: Drosophila melanogaster
Source: Alliance of Genome Resources disease annotations
Evidence codes: IEA electronic annotation

An acute porphyria characterized by painful, blistering skin lesions that develop on sun-exposed skin.

Associated genes (4):
- Urod (Uroporphyrinogen decarboxylase): marker via orthology, IEA based on UROD (Hsa), Urod (Rno) | implicated via orthology, IEA based on HEM12 (Sce), UROD (Hsa)
- spok (spookier): implicated via orthology, IEA based on CYP1A1 (Hsa), CYP1A2 (Hsa)
- Pbgs (Porphobilinogen synthase): implicated via orthology, IEA based on ALAD (Hsa)
- spo (spook): implicated via orthology, IEA based on CYP1A1 (Hsa), CYP1A2 (Hsa)

Identifier: DOID:3132
Synonyms: PCT; UROD-RELATED DISORDER; UROPORPHYRINOGEN DECARBOXYLASE DEFICIENCY
Parent terms: is a acute porphyria; is a Hepatic Porphyrias
